Relations of Homo sapiens CDC16 in curated interaction databases, through Pathway Commons

CDC16 interacts with AKAP1 (BioGRID) [PMID 34079125]; ALG13 (IntAct/BioGRID) [PMID 28514442]; ALMS1 (IntAct/BioGRID) [PMID 28514442, 33961781]; ALOX5 (IntAct/BioGRID) [PMID 28514442]; ANAPC1 (IntAct/DIP/BioGRID/HPRD) [PMID 10318877, 10500174, 10922056, 11076961, 16648845, 20360068 and 12 more]; ANAPC10 (IntAct/DIP/BioGRID/HPRD) [PMID 10318877, 10498862, 10922056, 16648845, 20360068, 21186364 and 9 more]; ANAPC11 (IntAct/DIP/BioGRID/HPRD) [PMID 10922056, 11739784, 16648845, 20360068, 24163370, 25043029 and 3 more]; ANAPC13 (IntAct/DIP/BioGRID) [PMID 20360068, 22939629, 25043029, 26083744, 26344197, 27120157 and 4 more]; ANAPC15 (IntAct/DIP/BioGRID) [PMID 23007861, 25043029, 26083744, 26496610, 27120157, 27509861 and 1 more]; ANAPC16 (IntAct/DIP/BioGRID) [PMID 20360068, 25043029, 26083744, 26496610, 27120157, 27509861 and 3 more]; ANAPC2 (IntAct/DIP/BioGRID/HPRD) [PMID 10318877, 10500174, 10922056, 12956947, 20360068, 21186364 and 12 more]; ANAPC4 (IntAct/DIP/BioGRID/HPRD) [PMID 10318877, 10500174, 10922056, 12956947, 16648845, 20360068 and 19 more]; ANAPC5 (IntAct/DIP/BioGRID/HPRD) [PMID 10318877, 10500174, 10922056, 16648845, 20360068, 21186364 and 11 more]; ANAPC7 (IntAct/DIP/BioGRID/HPRD) [PMID 10318877, 10477750, 10500174, 10922056, 16648845, 20360068 and 12 more]; ANKHD1 (IntAct/BioGRID) [PMID 28514442, 33961781]; ANO6 (IntAct/BioGRID) [PMID 28514442, 33961781]; ANP32B (BioGRID) [PMID 35831314]; APC2 (HPRD) [PMID 16648845]; ASPM (IntAct/BioGRID) [PMID 28514442, 33961781]; ATP5PF (IntAct/BioGRID) [PMID 26496610]; ATXN1 (IntAct/BioGRID) [PMID 25959826]; AURKA (BioGRID) [PMID 32989298]; B4GALT7 (IntAct/BioGRID) [PMID 26496610]; BCOR (IntAct/BioGRID) [PMID 28514442, 33961781]; BNIP5 (BioGRID) [PMID 33961781].
CDC16 interacts with BRCA1 (BioGRID) [PMID 25184681]; BRD1 (BioGRID) [PMID 31753913]; BRD4 (BioGRID) [PMID 32416067]; BUB1 (IntAct/BioGRID) [PMID 28514442, 33961781]; BUB1B (IntAct/BioGRID/HPRD) [PMID 10477750, 11030144, 20360068, 24151075, 27509861, 32707033 and 2 more]; BUB3 (IntAct) [PMID 20360068]; C15orf39 (IntAct/BioGRID) [PMID 28514442, 33961781]; C16orf87 (IntAct/BioGRID) [PMID 28514442, 33961781]; C1QBP (BioGRID) [PMID 35831314]; C9orf78 (BioGRID) [PMID 35241646]; CCNB1 (BioGRID) [PMID 20733055]; CCNF (BioGRID) [PMID 36114006]; CCP110 (IntAct/BioGRID) [PMID 28514442, 33961781]; CDC20 (IntAct/DIP/BioGRID/HPRD) [PMID 9628895, 12196507, 18997788, 20360068, 23007648, 23443559 and 9 more]; CDC23 (IntAct/DIP/BioGRID/HPRD) [PMID 10318877, 10500174, 10922056, 16648845, 20360068, 21186364 and 12 more]; CDC26 (IntAct/DIP/BioGRID/HPRD) [PMID 10922056, 16648845, 19668213, 20360068, 21516116, 21988832 and 13 more]; CDC27 (IntAct/DIP/BioGRID/HPRD) [PMID 7736578, 9356466, 9405394, 9628895, 10318877, 10477750 and 30 more]; CDC5L (IntAct/BioGRID) [PMID 20467437]; CDCA5 (DIP) [PMID 21186364]; CDK7 (IntAct) [PMID 29568061]; CDK8 (IntAct) [PMID 29568061]; CEP131 (BioGRID) [PMID 33961781]; CEP164 (IntAct/BioGRID) [PMID 28514442, 33961781]; CEP295 (IntAct/BioGRID) [PMID 28514442, 33961781]; CEP350 (IntAct/BioGRID) [PMID 28514442, 33961781].
CDC16 interacts with CEP43 (BioGRID) [PMID 33961781]; CEP63 (IntAct) [PMID 35709258]; CEP97 (IntAct/BioGRID) [PMID 28514442, 33961781]; CFAP97 (IntAct/BioGRID) [PMID 26496610]; CNOT10 (BioGRID) [PMID 33961781]; COPS2 (BioGRID) [PMID 19535905]; CREBBP (BioGRID) [PMID 16319895]; CSTPP1 (IntAct/BioGRID) [PMID 21988832]; CUL3 (BioGRID) [PMID 35563538]; CUL9 (BioGRID) [PMID 33705438]; DAB2 (BioGRID) [PMID 21988832]; DCX (BioGRID) [PMID 35952650]; DDX11L8 (IntAct/BioGRID) [PMID 28514442]; DEPDC1B (BioGRID) [PMID 35271311]; DHX35 (IntAct/BioGRID) [PMID 28514442, 33961781]; DIAPH1 (BioGRID) [PMID 35271311]; DISC1 (IntAct/BioGRID) [PMID 28514442, 33961781]; DNAJA1 (BioGRID) [PMID 21988832]; DNTTIP1 (BioGRID) [PMID 35271311]; DPF2 (BioGRID) [PMID 28533407]; DUS3L (IntAct/BioGRID) [PMID 28514442, 33961781]; EIF2AK4 (BioGRID) [PMID 33961781]; EIF4E2 (IntAct/BioGRID) [PMID 28514442]; EIF4ENIF1 (IntAct/BioGRID) [PMID 28514442, 33961781]; EP300 (BioGRID) [PMID 16319895, 33742100].
CDC16 interacts with ERF (IntAct/BioGRID) [PMID 28514442, 33961781]; ESPL1 (IntAct/BioGRID) [PMID 28514442, 33961781]; ESR1 (IntAct/BioGRID) [PMID 31527615]; ESR2 (IntAct/BioGRID) [PMID 21182203, 29509190]; FAM83D (BioGRID) [PMID 33961781]; FAM83H (IntAct/BioGRID) [PMID 28514442, 33961781]; FBXO5 (IntAct/DIP/BioGRID) [PMID 16921029, 20360068, 26083744, 26496610, 33961781, 35271311]; FHOD3 (BioGRID) [PMID 35271311]; FTH1 (BioGRID) [PMID 21988832]; FZR1 (IntAct/DIP/BioGRID/HPRD) [PMID 10500174, 12956947, 20360068, 21186364, 25043029, 26083744 and 6 more]; GATAD2B (IntAct/BioGRID) [PMID 28514442]; GPR156 (IntAct/BioGRID) [PMID 28514442, 33961781]; GTSE1 (IntAct/BioGRID) [PMID 28514442, 33961781]; H1-0 (BioGRID) [PMID 35271311]; H2AC4 (BioGRID) [PMID 27248496]; H2AC8 (BioGRID) [PMID 27248496]; H2BC21 (BioGRID) [PMID 35271311]; H3C1 (IntAct/BioGRID) [PMID 29568061]; H3C10 (IntAct/BioGRID) [PMID 29568061]; H3C11 (IntAct/BioGRID) [PMID 29568061]; H3C12 (IntAct/BioGRID) [PMID 29568061]; H3C2 (IntAct/BioGRID) [PMID 29568061]; H3C3 (IntAct/BioGRID) [PMID 29568061]; H3C4 (IntAct/BioGRID) [PMID 29568061]; H3C6 (IntAct/BioGRID) [PMID 29568061].
CDC16 interacts with H3C7 (IntAct/BioGRID) [PMID 29568061]; H3C8 (IntAct/BioGRID) [PMID 29568061]; H4C1 (BioGRID) [PMID 27248496, 30804502]; H4C11 (BioGRID) [PMID 27248496, 30804502]; H4C12 (BioGRID) [PMID 27248496, 30804502]; H4C13 (BioGRID) [PMID 27248496, 30804502]; H4C14 (BioGRID) [PMID 27248496, 30804502]; H4C15 (BioGRID) [PMID 27248496, 30804502]; H4C16 (BioGRID) [PMID 27248496, 30804502]; H4C2 (BioGRID) [PMID 27248496, 30804502]; H4C3 (BioGRID) [PMID 27248496, 30804502]; H4C4 (BioGRID) [PMID 27248496, 30804502]; H4C5 (BioGRID) [PMID 27248496, 30804502]; H4C6 (BioGRID) [PMID 27248496, 30804502]; H4C8 (BioGRID) [PMID 27248496, 30804502]; H4C9 (BioGRID) [PMID 27248496, 30804502]; HAUS3 (IntAct/BioGRID) [PMID 28514442, 33961781]; HAUS5 (IntAct/BioGRID) [PMID 28514442, 33961781]; HAUS6 (IntAct/BioGRID) [PMID 28514442, 33961781]; HAUS7 (IntAct/BioGRID) [PMID 28514442, 33961781]; HAUS8 (IntAct/BioGRID) [PMID 28514442, 33961781]; HECW2 (BioGRID) [PMID 24163370]; HINT1 (BioGRID) [PMID 21988832]; HOOK1 (IntAct/BioGRID) [PMID 28514442, 33961781]; HOOK3 (IntAct/BioGRID) [PMID 28514442, 33961781].
CDC16 interacts with IFT56 (BioGRID) [PMID 33961781]; IQCB1 (IntAct/BioGRID) [PMID 28514442, 33961781]; IQGAP3 (IntAct/BioGRID) [PMID 28514442, 33961781]; IZUMO1 (IntAct/BioGRID) [PMID 28514442, 33961781]; JMJD4 (IntAct/BioGRID) [PMID 28514442, 33961781]; JMJD6 (BioGRID) [PMID 35831314]; KAT14 (IntAct/BioGRID) [PMID 28514442, 33961781]; KIAA0586 (IntAct/BioGRID) [PMID 28514442, 33961781]; KIF18A (BioGRID) [PMID 35271311]; KIF2B (IntAct/BioGRID) [PMID 28514442, 33961781]; KRBA1 (IntAct/BioGRID) [PMID 28514442, 33961781]; LAMTOR2 (BioGRID) [PMID 33961781]; LAMTOR5 (BioGRID) [PMID 33961781]; LATS2 (BioGRID) [PMID 29183995]; LINC00839 (BioGRID) [PMID 30631154]; LONP2 (IntAct/BioGRID) [PMID 28514442, 33961781]; MAD2L1 (IntAct/BioGRID/HPRD) [PMID 9356466, 9628895, 20360068, 27509861, 33961781]; MAGIX (IntAct/BioGRID) [PMID 26186194, 28514442, 33961781]; MAP3K4 (BioGRID) [PMID 36736316]; MAP7D3 (IntAct/BioGRID) [PMID 28514442]; MAPK9 (IntAct/BioGRID) [PMID 32296183]; MAX (BIND) [PMID 12808131]; MDC1 (BioGRID) [PMID 17827148, 19826003, 22990118]; MED12 (IntAct/BioGRID) [PMID 28514442, 33961781]; MEN1 (BioGRID) [PMID 23508102].
CDC16 interacts with MGA (IntAct/BioGRID) [PMID 28514442, 33961781]; MKS1 (IntAct/BioGRID) [PMID 28514442, 33961781]; MLF1 (IntAct/BioGRID) [PMID 28514442, 33961781]; MOV10 (BioGRID) [PMID 22658674]; MTNR1B (IntAct/BioGRID) [PMID 26514267]; MVP (BioGRID) [PMID 35831314]; MYC (BIND) [PMID 12808131]; MYO5C (IntAct/BioGRID) [PMID 28514442, 33961781]; MYO9A (IntAct/BioGRID) [PMID 28514442, 33961781]; NAP1L4 (BioGRID) [PMID 26344197]; NCOR1 (IntAct/BioGRID) [PMID 28514442, 33961781]; NEK2 (IntAct/BioGRID) [PMID 20360068, 26496610, 29863498, 35271311, 36736316]; NSUN5 (IntAct/BioGRID) [PMID 26496610]; NUMA1 (BioGRID) [PMID 35271311]; NXF1 (BioGRID) [PMID 22658674]; PAXIP1 (BioGRID) [PMID 22990118]; PHF8 (BioGRID) [PMID 23979597]; PHLDB3 (IntAct/BioGRID) [PMID 28514442, 33961781]; PIK3C2A (IntAct/BioGRID) [PMID 28514442, 33961781]; PLCH1 (IntAct/BioGRID) [PMID 28514442, 33961781]; PLEKHA4 (BioGRID) [PMID 31091453]; PLEKHA5 (BioGRID) [PMID 35952650]; PLK1 (BioGRID) [PMID 25659891]; PPP2CA (BioGRID) [PMID 31485224]; PPP5C (HPRD) [PMID 9405394].
CDC16 interacts with PRKN (BioGRID) [PMID 35509820]; PRR14L (BioGRID) [PMID 33961781]; PSMA5 (BioGRID) [PMID 34831298]; PSPC1 (BioGRID) [PMID 35271311]; PTTG1 (DIP) [PMID 21186364]; PXN (BioGRID) [PMID 34079125]; PYCR1 (IntAct/BioGRID) [PMID 26496610]; PYCR2 (IntAct/BioGRID) [PMID 26496610, 35271311]; RABEP2 (BioGRID) [PMID 33961781]; RAF1 (BioGRID) [PMID 36244648]; RAVER1 (IntAct/BioGRID) [PMID 28514442, 33961781]; RB1 (BioGRID) [PMID 17187060]; RCHY1 (BioGRID) [PMID 34091597]; RECQL4 (IntAct/BioGRID) [PMID 28514442, 29229926, 33961781]; RICTOR (IntAct/BioGRID) [PMID 28514442, 33961781]; RPS14 (BioGRID) [PMID 35952650]; RRM2 (BioGRID) [PMID 33961781]; RSBN1 (IntAct/BioGRID) [PMID 28514442, 33961781]; RUNX1 (BioGRID) [PMID 28533407]; SALL2 (IntAct/BioGRID) [PMID 28514442, 33961781]; SAMD1 (IntAct/BioGRID) [PMID 28514442, 33961781]; SCAF1 (BioGRID) [PMID 35831314]; SH3KBP1 (BioGRID) [PMID 19531213]; SIRT1 (BioGRID) [PMID 35831314]; SIRT6 (BioGRID) [PMID 34244565].
CDC16 interacts with SKIL (HPRD) [PMID 11691834]; SKP1 (BioGRID) [PMID 33961781]; SMAD2 (BioGRID) [PMID 11691834]; SMAD3 (BioGRID/HPRD) [PMID 11691834]; SMARCAD1 (BioGRID) [PMID 21549307]; SMCR8 (IntAct/BioGRID) [PMID 26496610]; SMG7 (IntAct/BioGRID) [PMID 28514442, 33961781]; SMG8 (IntAct/BioGRID) [PMID 28514442, 33961781]; SNW1 (IntAct) [PMID 20467437]; SNX18 (IntAct/BioGRID) [PMID 28514442, 33961781]; SPSB4 (BioGRID) [PMID 33961781]; SRP14 (BioGRID) [PMID 35271311]; SRP9 (BioGRID) [PMID 35271311]; STAU1 (BioGRID) [PMID 30948266]; STIL (IntAct/BioGRID) [PMID 28514442, 33961781]; TAF1 (BIND) [PMID 12808131]; TAF3 (BioGRID) [PMID 26344197]; TAF4 (BioGRID) [PMID 26344197]; TAF5 (BioGRID) [PMID 26344197]; TARDBP (IntAct) [PMID 32814053]; TASOR (IntAct/BioGRID) [PMID 28514442, 33961781]; TEDC1 (IntAct/BioGRID) [PMID 28514442, 33961781]; THRSP (BioGRID) [PMID 33961781]; TNRC6A (BioGRID) [PMID 28813667]; TOP1 (BioGRID) [PMID 35271311].
CDC16 interacts with TP53BP1 (BioGRID) [PMID 22990118]; TP63 (BioGRID) [PMID 29735662]; TRIM24 (IntAct/BioGRID) [PMID 28514442, 33961781]; TRIM33 (IntAct/BioGRID) [PMID 23160376, 28514442, 31753913, 33961781]; TRIM37 (IntAct/BioGRID) [PMID 28514442, 33961781]; TRIM67 (BioGRID) [PMID 36215168]; TRMT44 (BioGRID) [PMID 33961781]; TROAP (IntAct/BioGRID) [PMID 28514442, 33961781]; TRPS1 (IntAct/BioGRID) [PMID 28514442, 33961781]; TTC8 (IntAct/BioGRID) [PMID 28514442, 33961781]; TTK (BioGRID) [PMID 12686615]; TTLL1 (IntAct/BioGRID) [PMID 26186194, 28514442, 33961781]; TUBB8 (IntAct/BioGRID) [PMID 28514442, 33961781]; TUBGCP6 (BioGRID) [PMID 33961781]; UBE2S (BioGRID) [PMID 25306923]; UHRF2 (BioGRID) [PMID 27114453]; USP37 (BioGRID) [PMID 26299517]; USP54 (IntAct/BioGRID) [PMID 28514442, 33961781]; UTP25 (BioGRID) [PMID 35831314]; WEE1 (BioGRID) [PMID 36736316]; XRCC5 (BioGRID) [PMID 21988832]; YDJC (IntAct/BioGRID) [PMID 28514442, 33961781]; YEATS2 (BioGRID) [PMID 33961781]; YY1AP1 (IntAct/BioGRID) [PMID 28514442, 33961781]; ZBTB5 (IntAct/BioGRID) [PMID 28514442, 33961781].
CDC16 interacts with ZNF281 (IntAct/BioGRID) [PMID 28514442, 33961781]; ZNF318 (IntAct/BioGRID) [PMID 28514442, 33961781]; ZNF408 (IntAct/BioGRID) [PMID 28514442]; ZNF644 (IntAct/BioGRID) [PMID 28514442, 33961781]; ZNF687 (IntAct/BioGRID) [PMID 28514442, 33961781]; ZNHIT6 (IntAct/BioGRID) [PMID 28514442]; ZRANB1 (BioGRID) [PMID 33853758, 35944360].
CDC16 is in a complex with ANAPC1 (IntAct/CORUM) [PMID 9469815, 9695848, 10318877, 14681455, 15678131, 16364912 and 1 more]; ANAPC10 (IntAct/CORUM) [PMID 9695848, 10318877, 14681455, 15678131, 16364912, 16896351]; ANAPC11 (IntAct) [PMID 9695848, 14681455, 15678131, 16364912, 16896351]; ANAPC13 (IntAct) [PMID 9695848, 14681455, 15678131, 16364912, 16896351]; ANAPC15 (IntAct) [PMID 9695848, 14681455, 15678131, 16364912, 16896351]; ANAPC16 (IntAct) [PMID 9695848, 14681455, 15678131, 16364912, 16896351]; ANAPC2 (IntAct/CORUM) [PMID 9469815, 9695848, 10318877, 14681455, 15678131, 16364912 and 1 more]; ANAPC4 (IntAct/CORUM) [PMID 9469815, 9695848, 10318877, 14681455, 15678131, 16364912 and 1 more]; ANAPC5 (IntAct/CORUM) [PMID 9469815, 9695848, 10318877, 14681455, 15678131, 16364912 and 1 more]; ANAPC7 (IntAct/CORUM) [PMID 9469815, 9695848, 10318877, 14681455, 15678131, 15916961 and 2 more]; CDC23 (IntAct/CORUM) [PMID 9469815, 9695848, 10318877, 14681455, 15678131, 16364912 and 1 more]; CDC26 (IntAct) [PMID 9695848, 14681455, 15678131, 16364912, 16896351]; CDC27 (IntAct/CORUM) [PMID 9469815, 9695848, 10318877, 14681455, 15678131, 15916961 and 2 more].